diacetyl reductase ((R)-acetoin forming) (NAD+) activity
Saccharomyces cerevisiae S288C, Gene Ontology annotations

Catalysis of the reaction: (R)-acetoin + NAD+ = diacetyl + H+ + NADH. This reaction is catalyzed in the reverse direction.

Identifier: GO:0052587
Parent terms: is a acetoin dehydrogenase (NAD+) activity
Aspect: molecular function
Evidence codes: IEA electronic annotation

Genes annotated directly (1):
- BDH2 (putative dehydrogenase BDH2): enables, IEA
